# Muscle hypertrophy of the lower extremities (HP:0008968)

Organism: Homo sapiens
Source: Enrichr library Human Phenotype Ontology
Set type: genes associated with a phenotype
Resource: http://www.human-phenotype-ontology.org/

Genes (9):
CLCN1, CAV3, AR, ANO5, FKTN, TCAP, SGCA, FKRP, TTN
